Organism: Mus musculus
Source: Gene Ontology annotations
Aspect: molecular function
Evidence codes: IBA biological aspect of ancestor; IEA electronic annotation; IMP mutant phenotype; ISO sequence orthology

Genes annotated directly (1):
- Rbks: enables, IMP (has input D-ribofuranose) PMID:27194947; IEA; IBA; ISO

GO term: ribokinase activity
Catalysis of the reaction: ATP + D-ribose = ADP + D-ribose 5-phosphate.
Identifier: GO:0004747
Parent terms: is a phosphotransferase activity, alcohol group as acceptor; is a carbohydrate kinase activity
